regulation of protein localization to cell cortex (GO:1904776)
Drosophila melanogaster, FlyEnrichr library GO Biological Process GeneRIF

Set type: genes linked to the term through PubMed papers that mention both

Genes (19):
- 192347
- 34884
- Abl (Abl tyrosine kinase)
- aPKC (atypical protein kinase C)
- BicD (Bicaudal D)
- Cdc42 (Cell division cycle 42)
- Chc (Clathrin heavy chain)
- dsh (dishevelled)
- ena (enabled)
- fray (frayed)
- l(2)gl (lethal (2) giant larvae)
- Lis-1 (Lissencephaly-1)
- Mo25 (Mo25)
- Moe (Moesin)
- osk (oskar)
- par-6 (par-6)
- tud (tudor)
- vls (valois)
- zip (zipper)
